triple-A syndrome
Rattus norvegicus, Alliance of Genome Resources disease annotations

A syndrome characterized by achalasia, adrenal insufficiency and alacrima and has material basis in mutations in the AAAS gene that encodes ALADIN within the nuclear envelope and results in dysfunction of the autonomic nervous system.

Identifier: DOID:0050602
Synonyms: AAAS; AAAS-RELATED CONDITION; AAAS-RELATED DISORDERS; AAA syndrome; ACHALASIA-ADDISONIANISM-ALACRIMA (TRIPLE-A) SYNDROME; achalasia-addisonianism-alacrima syndrome
Parent terms: is a autosomal recessive disease; is a syndrome; is a Adrenal Insufficiency; is a achalasia
Evidence codes: IEA electronic annotation

Associated genes (1):
- Aaas (aladin WD repeat nucleoporin): implicated via orthology, IEA based on AAAS (Hsa), Aaas (Mmu)
